# ZSCAN25 (zinc finger and SCAN domain containing 25)

Organism: Homo sapiens
Source: DoRothEA, low-confidence levels D and E
Confidence scale: A (highest, curated) to E (lowest, predicted from motifs or co-expression)

Confidence E, positive mode of regulation (378):
AAR2, ABRAXAS2, ABT1, ACTL6A, ADGRA3, ADNP, AKAP8, ALG11, ALKBH4, ANGEL2, ANKRD11, AQR, AREL1, ARFGAP2, ARID1A, ASB8, ASTE1, ATG16L1, ATMIN, ATP6V0A2, ATXN1L, ATXN7L3B, BECN1, BRAP, BRD1,
BRD9, BRF2, BRPF1, BTBD7, BUD13, C18orf21, C6orf47, C6orf89, CASP2, CBLL1, CCAR2, CCDC71, CCNJ, CDC23, CDK13, CENPL, CHAMP1, CHD8, CHERP, CIAO1, CLP1, CNOT11, COG1, COG2, COIL,
COQ6, CPSF7, CREBBP, CRNKL1, CSTF1, CSTF2, CUL4A, CUL5, DBR1, DCAF4, DCTN5, DDX20, DDX28, DGCR8, DHX33, DHX35, DHX38, DHX57, DHX8, DIDO1, DMAC2L, DNAJC11, DNAJC16, DNAJC24, DOLK,
DOP1A, DPF2, EDRF1, EIF1AD, EIF2B1, ELAC2, EP300, EPC1, ERVK3-1, ESS2, EXO5, EXOSC2, FAF2, FBXL18, FBXO38, FBXW2, FBXW8, FDXACB1, FUBP3, FUS, GCLC, GORASP1, GOSR1, GP1BA, GPATCH3,
GPATCH8, GPN2, GTF2H2C, GTF3C2, GTF3C3, GTF3C4, HECTD3, HERC2, HIF1AN, HMGXB3, HNRNPUL1, HNRNPUL2, ICE1, IFT70A, INO80, INO80D, INTS14, IP6K1, IPO9, IREB2, KANSL2, KAT5, KBTBD4, KCTD18, KDM3B,
KDM5A, KICS2, KIF20B, KMT2D, KTI12, LANCL2, LCMT2, LDB1, LINS1, LTO1, MASP2, MAU2, MBD6, MBTPS1, MCM4, MDC1, MED1, MED14, MED23, METTL14, METTL16, MGA, MIEF1, MOCS3, MPHOSPH10,
MPPE1, MRM2, MTMR12, MTMR4, MTOR, MTPAP, N4BP1, NCBP3, NCOA5, NCOA6, NCSTN, NFATC2IP, NFX1, NIF3L1, NOL11, NOL9, NOP9, NRDE2, NSD1, NUP107, NUP133, NUP155, NUP214, NUP43, OSBP,
PALB2, PARN, PARS2, PATZ1, PAXIP1, PEX11B, PGGT1B, PHF12, PIGBOS1, PIGO, PIGS, PIK3C3, POGK, POLR1B, POLR2A, POLR2B, POLR2D, POLR3A, POLR3C, POLR3F, POM121, POU2F1, PPP1R8, PRDM4, PRKAB1,
PRMT6, PROSER1, PRPF6, QRICH1, QTRT2, RAD54L2, RALGAPB, RBBP4, RBM15B, RBM23, RCOR3, RFT1, RFWD3, RIOX1, RIPK1, RNF31, RPRD2, RPUSD2, RRP1B, SART3, SCAF8, SCYL3, SEC24C, SENP1, SETD1A,
SETD1B, SETD6, SETDB1, SFPQ, SFT2D2, SGPP2, SLC38A7, SLC9A8, SMARCD1, SMCR8, SMG8, SNIP1, SNRNP200, SP2, SPRTN, SRCAP, SREK1, SRSF8, SS18, STRIP1, SUOX, SUPT16H, SUPT6H, SUPV3L1, SUV39H1,
SZT2, TADA2B, TAF5L, TAF6L, TAF8, TBP, TFIP11, TGFBRAP1, TGS1, THUMPD1, THUMPD3, TIGD2, TIRAP, TMEM18, TMEM209, TNKS, TNPO2, TOE1, TPR, TRIM26, TRIM33, TRIM35, TRIM4, TRMO, TRMT44,
TRMT6, TSN, TSPYL4, TSPYL5, TSSK4, TTC5, TUBGCP3, TUBGCP5, UBIAD1, UBOX5, UBR7, UBTF, UMPS, USP19, UTP23, UTP25, VMA12, VPS11, VPS39, VPS4B, WDR20, WDR35, WDR55, WDR81, XPC,
XPO4, YJU2, YLPM1, YTHDF2, ZBED10P, ZBTB24, ZBTB39, ZBTB49, ZC3H4, ZC3H7B, ZCCHC4, ZFP3, ZFYVE26, ZKSCAN2, ZKSCAN3, ZKSCAN4, ZKSCAN8, ZNF12, ZNF142, ZNF155, ZNF16, ZNF200, ZNF202, ZNF212, ZNF213,
ZNF256, ZNF264, ZNF268, ZNF275, ZNF280C, ZNF287, ZNF3, ZNF304, ZNF317, ZNF324, ZNF324B, ZNF335, ZNF33A, ZNF350, ZNF362, ZNF384, ZNF417, ZNF440, ZNF446, ZNF45, ZNF500, ZNF502, ZNF507, ZNF512B, ZNF530,
ZNF551, ZNF554, ZNF557, ZNF574, ZNF587B, ZNF596, ZNF606, ZNF629, ZNF646, ZNF655, ZNF669, ZNF687, ZNF689, ZNF699, ZNF7, ZNF707, ZNF740, ZNF746, ZNF75A, ZNF77, ZNF773, ZNF777, ZNF778, ZSCAN12, ZSCAN21,
ZSCAN29, ZSCAN32, ZXDC
